microRNA set: GO0030658 transport vesicle membrane
Species: Homo sapiens
Database: miEAA, miRWalk GO mature

microRNAs (21):
hsa-miR-1-3p, hsa-miR-10a-5p, hsa-miR-122-5p, hsa-miR-124-3p, hsa-miR-148b-3p, hsa-miR-155-5p, hsa-miR-16-5p, hsa-miR-17-5p, hsa-miR-186-5p, hsa-miR-192-5p, hsa-miR-215-5p, hsa-miR-25-3p, hsa-miR-26b-5p, hsa-miR-30a-5p, hsa-miR-30b-5p, hsa-miR-335-5p, hsa-miR-34a-5p, hsa-miR-503-5p, hsa-miR-548b-3p, hsa-miR-7-5p, hsa-miR-93-5p
